lower leg mesenchyme
Mus musculus, Alliance of Genome Resources curated wild-type expression

Identifier: EMAPA:17498
Parent terms: is a hindlimb mesenchyme; part of lower leg
Child terms with annotated genes: tibia-fibula pre-cartilage condensation (20); fibula cartilage condensation (10); tibia cartilage condensation (46); lower leg rest of mesenchyme (114)
Aspect: anatomical structure

Genes expressed here (69):
- Abtb2 (ankyrin repeat and BTB domain containing 2): (TS23, RNA in situ) PMID:21267068
- Adgra3 (adhesion G protein-coupled receptor A3): (TS23, RNA in situ) PMID:21267068
- Angptl1 (angiopoietin-like 1): (TS23, RNA in situ) PMID:21267068
- Angptl2 (angiopoietin-like 2): (TS23, RNA in situ) PMID:21267068
- Arpp21 (cyclic AMP-regulated phosphoprotein, 21): (TS23, RNA in situ) PMID:21267068
- Atosa (atos homolog A): (TS23, RNA in situ) PMID:21267068
- Atp2a1 (ATPase, Ca++ transporting, cardiac muscle, fast twitch 1): (TS23, RNA in situ) PMID:21267068
- Atp6v1b1 (ATPase, H+ transporting, lysosomal V1 subunit B1): (TS23, RNA in situ) PMID:21267068
- Atp8b2 (ATPase, class I, type 8B, member 2): (TS23, RNA in situ) PMID:21267068
- BC061237 (cDNA sequence BC061237): (TS23, RNA in situ) PMID:21267068
- Bnip3 (BCL2/adenovirus E1B interacting protein 3): (TS23, RNA in situ) PMID:21267068
- Btbd3 (BTB domain containing 3): (TS23, RNA in situ) PMID:21267068
- Ca3 (carbonic anhydrase 3): (TS23, RNA in situ) PMID:21267068
- Ccn4 (cellular communication network factor 4): (TS23, RNA in situ) PMID:21267068
- Col2a1 (collagen, type II, alpha 1): (TS20, RNA in situ) PMID:22708793
- Col8a1 (collagen, type VIII, alpha 1): (TS23, RNA in situ) PMID:21267068
- Cped1 (cadherin-like and PC-esterase domain containing 1): (TS23, RNA in situ) PMID:21267068
- Cxxc4 (CXXC finger 4): (TS23, RNA in situ) PMID:21267068
- Cyb561d2 (cytochrome b-561 domain containing 2): (TS23, RNA in situ) PMID:21267068
- Dmp1 (dentin matrix protein 1): (TS22, RNA in situ) PMID:26428891
- Egfr (epidermal growth factor receptor): (TS23, RNA in situ) PMID:21267068
- Eif2s3x (eukaryotic translation initiation factor 2, subunit 3, structural gene X-linked): (TS23, RNA in situ) PMID:21267068
- Fbln2 (fibulin 2): (TS23, RNA in situ) PMID:21267068
- Foxc1 (forkhead box C1): (TS23, RNA in situ) PMID:21267068
- Gja5 (gap junction protein, alpha 5): (TS23, RNA in situ) PMID:21267068
- Gsc (goosecoid homeobox): (TS21, RNA in situ) PMID:9566956; (TS22, RNA in situ) PMID:9566956
- Hoxa10 (homeobox A10): (TS23, RNA in situ) PMID:21267068
- Kank1 (KN motif and ankyrin repeat domains 1): (TS23, RNA in situ) PMID:21267068
- Lepr (leptin receptor): (TS23, RNA in situ) PMID:21267068
- Lrrtm3 (leucine rich repeat transmembrane neuronal 3): (TS23, RNA in situ) PMID:21267068
- Ltbp3 (latent transforming growth factor beta binding protein 3): (TS23, RNA in situ) PMID:21267068
- Matn3 (matrilin 3): (TS23, RNA in situ) PMID:21267068
- Mcu (mitochondrial calcium uniporter): (TS23, RNA in situ) PMID:21267068
- Mink1 (misshapen-like kinase 1 (zebrafish)): (TS20, immunohistochemistry) PMID:31647983
- Mmp9 (matrix metallopeptidase 9): (TS23, RNA in situ) PMID:21267068
- Myod1 (myogenic differentiation 1): (TS20, RNA in situ) PMID:15804569; (TS23, RNA in situ) PMID:21267068
- Ncmap (noncompact myelin associated protein): (TS23, RNA in situ) PMID:21267068
- Nedd9 (neural precursor cell expressed, developmentally down-regulated gene 9): (TS23, RNA in situ) PMID:21267068
- Nefl (neurofilament, light polypeptide): (TS23, RNA in situ) PMID:21267068
- Nell2 (NEL-like 2): (TS23, RNA in situ) PMID:21267068
- Osr1 (odd-skipped related transcription factor 1): (TS23, RNA in situ) PMID:21267068
- Pamr1 (peptidase domain containing associated with muscle regeneration 1): (TS23, RNA in situ) PMID:21267068
- Pdgfc (platelet-derived growth factor, C polypeptide): (TS23, RNA in situ) PMID:21267068
- Pgam2 (phosphoglycerate mutase 2): (TS23, RNA in situ) PMID:21267068
- Pitx1 (paired-like homeodomain transcription factor 1): (TS23, RNA in situ) PMID:21267068
- Podn (podocan): (TS23, RNA in situ) PMID:21267068
- Pole2 (polymerase (DNA directed), epsilon 2 (p59 subunit)): (TS23, RNA in situ) PMID:21267068
- Rasl11b (RAS-like, family 11, member B): (TS23, RNA in situ) PMID:21267068
- Rtn4 (reticulon 4): (TS23, RNA in situ) PMID:21267068
- Runx2 (runt related transcription factor 2): (TS21, RNA in situ) PMID:10213384
- Scx (scleraxis scleraxis bHLH transcription factor): (TS21, RNA in situ) PMID:15804569; (TS20, RNA in situ) PMID:15804569
- Sfrp2 (secreted frizzled-related protein 2): (TS20, RNA in situ) PMID:9739103
- Six1 (sine oculis-related homeobox 1): (TS21, RNA in situ) PMID:15804569; (TS20, RNA in situ) PMID:15804569
- Slc35e3 (solute carrier family 35, member E3): (TS23, RNA in situ) PMID:21267068
- Slc40a1 (solute carrier family 40 (iron-regulated transporter), member 1): (TS23, RNA in situ) PMID:21267068
- Slitrk1 (SLIT and NTRK-like family, member 1): (TS23, RNA in situ) PMID:21267068
- Smagp (small cell adhesion glycoprotein): (TS23, RNA in situ) PMID:21267068
- Smoc1 (SPARC related modular calcium binding 1): (TS23, RNA in situ) PMID:21267068
- Sox9 (SRY (sex determining region Y)-box 9): (TS20, RNA in situ) PMID:22708793; (TS20, RNA in situ) PMID:24726282
- Spry4 (sprouty RTK signaling antagonist 4): (TS23, RNA in situ) PMID:21267068
- Ssr1 (signal sequence receptor, alpha): (TS23, RNA in situ) PMID:21267068
- Thbd (thrombomodulin): (TS23, RNA in situ) PMID:21267068
- Thbs1 (thrombospondin 1): (TS23, RNA in situ) PMID:21267068
- Tnmd (tenomodulin): (TS23, RNA in situ) PMID:21267068
- Tox (thymocyte selection-associated high mobility group box): (TS23, RNA in situ) PMID:21267068
- Tox3 (TOX high mobility group box family member 3): (TS23, RNA in situ) PMID:21267068
- Vat1l (vesicle amine transport protein 1 like): (TS23, RNA in situ) PMID:21267068
- Vav3 (vav guanine nucleotide exchange factor 3): (TS23, RNA in situ) PMID:21267068
- Zic5 (zinc finger protein of the cerebellum 5): (TS20, RNA in situ) PMID:11044622

Further genes annotated to more specific terms (161):
Maf Rps6kl1 Itga7 Gjd4 Hoxc10 Bhlhe40 Myl4 Lpl Ccz1 Pthlh Nrk Tle1 Fat1 Rbp4 Timp2 Cited1 Chrnb1 Prune2 Obscn Prr32 Klhl40 Mmp2 Cd82 Thbs4 Ralgps2
Tmtc2 Jph4 Vcan Tspan9 Ncam1 Fam181b Ahsg Mef2c Adam8 Myh4 Ppfia4 Pnma8b Lmod3 Ccnd1 Mtcl1 Hoxd11 Phlda1 Ofcc1 Fancc Rtl3 Myom2 Cdkn1c Lpar4 Lrp5 Myh7b
Parm1 Hspb2 Fgfr4 Gfy Ttn Asb4 Riox1 Rbm20 Ufsp1 Hipk3 Itgb1bp2 Mospd1 Tceal3 Zdbf2 Galnt3 Dync1i1 Smpx Uqcrh Spred2 Adamtsl2 Myh3 P3h1 Hs6st1 Tbc1d8 Gas1
Mmp14 Cxcl12 Adam12 Bex2 Csrp3 2310045N14Rik Myf5 Rps27l Tppp3 Hapln1 Pacs2 Acan Mybpc1 Arhgap39 Pofut2 Ppp1r3b Ryr1 Erbb3 Tnnc2 Gpc1 Bmpr1b Runx1 Matn1 Kif1b Ibsp
Traf3ip3 Slc26a7 Art1 Mepe Nedd4l Fgfrl1 Macf1 Mymx Mmp13 Synpo2l Zfp879 Exo1 Spp1 Ccl7 B3galt2 Klhl13 Pdgfa Bmp2 Man1a Timp1 Myl3 Gfra1 Flnc Erbb2 Col1a2
Hspb3 Htra1 Dll1 Fgfr2 Grhl3 Mustn1 Hoxd9 Dcx Col10a1 Mirg Meox2 Musk Cdh1 Adarb2 Ihh Ccnd2 Myl1 Ccnd3 Fam110d Cacnb1 Krtap13-20 Olfml2b Bmp4 Erg Popdc2
Pth1r Ptch1 Fst Trpv4 Gli1 Megf6 Ppm1l Igdcc4 Myo18a Hspg2 Gas2
